Organism: Mus musculus (genes given as human orthologs)
Source: ChEA3, literature ChIP-seq library
Content: genes bound by the factor in one published ChIP-seq study

Putative targets (1545):
AARS1, AARS2, ABCA3, ABCA7, ABCB8, ABCC5, ABCF3, ABHD13, ABHD16A, ABHD4, ABHD5, ABHD6, ABLIM1, ABTB1, ACAA2, ACAD8, ACADL, ACAT1, ACBD6, ACO2, ACOXL, ACP6, ACSL1, ACTA2, ADAMTS1,
ADAMTS15, ADAMTS5, ADAMTS6, ADAMTS8, ADAR, ADCK5, ADCY5, ADGRA2, ADH5, ADIPOR1, ADK, ADM, ADORA2B, ADORA3, ADPRHL1, ADSS2, AEBP2, AFAP1, AFF1, AGAP1, AGAP3, AGO1, AGO2, AGPAT1, AGPAT5,
AHDC1, AHSA1, AK1, AKAP1, AKAP10, AKAP8L, AKT2, ALDH9A1, ALG2, ALKBH3, ALPK3, AMDHD1, AMDHD2, AMFR, AMPD3, ANAPC5, ANGEL2, ANGPTL6, ANK3, ANKIB1, ANKMY2, ANKRD11, ANKRD40, ANKRD52, ANLN,
ANP32E, ANXA11, ANXA7, AOPEP, AOX1, AP1B1, AP1G1, AP1M1, AP2S1, AP3M1, AP3S2, AP4S1, APEX1, APPL2, AQR, ARG1, ARHGAP17, ARHGAP31, ARHGAP33, ARHGAP5, ARHGEF1, ARHGEF7, ARID1A, ARID1B, ARID5A,
ARID5B, ARL1, ARL15, ARL2BP, ARL4A, ARL5C, ARL6IP5, ARMC8, ARPC4, ART3, ASAH1, ASAP1, ASB1, ASIC4, ASPH, ASS1, ATAD2, ATAD2B, ATAD5, ATF4, ATF6, ATF7IP, ATG4B, ATG4C, ATG7,
ATL2, ATOH8, ATP10A, ATP1A1, ATP2A2, ATP5F1B, ATP6V0A1, ATP6V0E1, ATP6V0E2, ATP6V1B2, ATP6V1F, ATP6V1H, ATXN2, ATXN7L1, AVEN, AVL9, B3GLCT, B4GALNT1, B4GALT4, B9D2, BAG3, BAG6, BAIAP2L1, BANP, BAZ1B,
BAZ2A, BCAP29, BCAT2, BCDIN3D, BCL6, BCL7A, BCL7C, BCL9, BCL9L, BET1, BFAR, BHLHE41, BICC1, BIRC6, BMF, BMI1, BMS1, BOK, BOLA3, BPNT1, BRCA2, BRD4, BRI3BP, BRIX1, BRMS1L,
BSCL2, BST2, BTBD3, BTBD9, BUD31, BZW2, C12orf57, C2CD2L, CAB39, CACNA1D, CACNA2D3, CAD, CALD1, CALM1, CALM2, CALM3, CAMKK2, CAMSAP2, CAPN10, CAPRIN1, CAPZA1, CAPZA2, CASKIN1, CASP7, CASP9,
CASTOR3P, CASZ1, CAV1, CAVIN2, CBFB, CBL, CCDC110, CCDC142, CCDC15, CCDC63, CCDC88A, CCDC88C, CCDC91, CCNA2, CCNE1, CCNE2, CCNG1, CCNG2, CCNJ, CCRL2, CD151, CD180, CD244, CD274, CDC34,
CDC42SE2, CDC5L, CDH13, CDIPT, CDK17, CDK19, CDK20, CDK5RAP1, CDK5RAP2, CDKN1B, CDKN2C, CELF2, CENPQ, CENPU, CEP97, CERS5, CGRRF1, CHCHD1, CHD2, CHEK2, CHFR, CHKA, CHMP3, CHMP4B, CHMP6,
CHURC1, CISD1, CISH, CITED2, CIZ1, CKAP2, CLASP1, CLCN3, CLCN6, CLIC1, CLPTM1L, CLTC, CMTM3, CNNM2, CNOT1, CNOT9, COL12A1, COL4A4, COLEC12, COLGALT1, COLQ, COPG1, COPG2, COQ10A, COQ10B,
COQ8A, CORIN, CORO1B, COX17, COX19, COX4I1, COX6A1, COX6A2, COX6B1, COX7A1, CPAP, CPE, CPM, CPOX, CPT1A, CPT1C, CRADD, CREBL2, CREG1, CRIP2, CRISPLD2, CROT, CRYAB, CSNK1A1, CSNK1D,
CSRP2, CST3, CSTF2T, CTBP1, CTCF, CTDSP2, CTNNA3, CTNND1, CTSA, CUEDC2, CUL1, CUL3, CUL4A, CUL5, CUTC, CUX1, CXADR, CXXC5, CYB5B, CYBRD1, CYCS, CYP17A1, CYP26B1, CYS1, CYTH1,
DAAM1, DACT1, DAG1, DARS1, DBF4, DBI, DBT, DCAF11, DCAF5, DCTN1, DCTN2, DDC, DDO, DDR1, DDR2, DDX18, DDX19A, DDX24, DDX41, DDX5, DEF8, DEGS1, DENND2B, DENND5A, DEXI,
DGCR2, DGCR6, DHRS3, DHX40, DIDO1, DKK3, DLC1, DMAC2L, DMAP1, DNAAF19, DNAJB1, DNAJB4, DNAJB5, DNAJB6, DNAJC10, DNASE2B, DNMT3B, DNPEP, DNTT, DOCK3, DOP1B, DPAGT1, DPF2, DPY19L4, DRG2,
DSN1, DST, DSTN, DSTYK, DTD1, DTWD1, DTYMK, DUS1L, DUSP12, DUSP13B, DUSP16, DYM, DYNC1LI1, DYNLL2, DYSF, E2F3, E2F7, ECE2, EDAR, EDN1, EED, EEF1A2, EFNA1, EFNB2, EFNB3,
EHMT2, EIF3F, EIF4E2, EIF4EBP1, ELF1, ELF2, ELF5, ELP2, EMC3, EMID1, EML1, EPB41L5, EPC2, EPHA3, EPHA4, EPS15, EPS8L3, ERBB4, ERCC4, ERCC5, ERI1, ERLIN1, ESRRG, ETAA1, ETFB,
ETV4, ETV5, EVI5, EVL, EXT2, EXTL3, EZH2, F3, FAF2, FAM174A, FAM50B, FANCA, FARSA, FARSB, FASTKD2, FBL, FBLN2, FBXL4, FBXL6, FBXL8, FBXL9P, FBXO34, FBXO4, FBXO6, FBXO7,
FBXO8, FECH, FERMT2, FGF12, FGF18, FGFR3, FGFR4, FGL1, FHL2, FIGN, FILIP1, FKBP5, FKBP8, FLAD1, FLRT2, FLYWCH1, FNBP1, FNDC3B, FNTB, FOS, FOSL2, FOXN3, FOXP2, FOXP4, FRAT1,
FRMD4A, FRRS1, FSD2, FTH1, FTSJ3, FUBP3, FUCA2, FXN, FYRD1, FZD3, FZD5, GAA, GABARAP, GABPB2, GAK, GALK2, GALM, GAS6, GATA4, GATA5, GATAD2B, GBE1, GBF1, GCC1, GCN1,
GCNT2, GDF6, GDI2, GDPD1, GDPD5, GEM, GET1, GIN1, GINS1, GINS3, GIPC1, GMPS, GNL3, GOLIM4, GORASP2, GOT1, GPATCH1, GPNMB, GPR146, GPR19, GPR22, GPS2, GPX4, GRAMD1A, GRK4,
GSDMD, GSE1, GSS, GSTCD, GTF2B, GTF2H2, GTF2H4, GTF3C1, GTPBP4, GTPBP8, GUCY1A1, GYS1, H1-0, H1-10, H2AZ1, H3-3A, HACL2, HADHA, HADHB, HAND2, HBP1, HCN3, HDLBP, HECA, HELLS,
HERC1, HERC5, HERPUD1, HES1, HIC2, HINT1, HIP1, HIPK2, HIPK3, HIRIP3, HK2, HKDC1, HLTF, HMBOX1, HMGN1, HNRNPA1, HNRNPC, HNRNPH1, HNRNPL, HNRNPLL, HOMER1, HOXA13, HOXA3, HPS3, HRG,
HSD17B7, HSD3B1, HSF2, HSPB7, HYAL2, ICAM4, ID2, ID3, IDH1, IER5, IER5L, IFIT2, IFRD2, IFT56, IFT81, IGF1, IGF2BP2, IGFBP4, IGFBP5, IGSF3, IGSF9B, IHH, IL4I1, IL6ST, IMMT,
IMPACT, IMPDH1, ING2, INHA, INPP5B, INPPL1, INSIG1, INSR, INTS1, INTS4, INTS7, INTS8, IP6K2, IQCE, IRF8, ISOC1, ITFG2, ITGA6, ITGAV, ITGB2, ITGB3BP, ITPK1, ITPKC, ITSN1, ITSN2,
IVNS1ABP, JADE1, JAZF1, JMJD4, JOSD2, JPH2, JTB, KANK2, KAT14, KAT6A, KAT6B, KATNAL1, KAZALD1, KCNV2, KCTD13, KCTD18, KCTD5, KDELR1, KDM1A, KDM2B, KDM4D, KDM5B, KDM6B, KDM8, KHDRBS1,
KHK, KIF1B, KIF2A, KIF2C, KIFAP3, KIRREL1, KISS1R, KLF11, KLF15, KLF16, KLF3, KLHDC3, KLHL17, KLHL23, KLHL24, KLHL41, KLRG2, KMT2E, KMT5A, KMT5B, KNTC1, KRABD3, KRR1, KYAT3, L3MBTL3,
LACTB2, LAP3, LAPTM4A, LARS2, LATS1, LDAF1, LDB3, LDHC, LETMD1, LGMN, LIAS, LIMA1, LIMS1, LMLN, LMO7, LNPEP, LNX1, LNX2, LONP1, LONRF1, LPAR3, LPGAT1, LPIN1, LPIN2, LPIN3,
LPP, LRFN4, LRIG1, LRRC10, LRRC2, LRRC39, LRRC41, LRRC61, LRRC8D, LRRFIP1, LRTM2, LSM14A, LSM14B, LSM4, LTA, LTA4H, LTBP1, LTBP3, LTBP4, LTBR, LYAR, LYN, LZTR1, MACF1, MACROH2A1,
MAD1L1, MAGI1, MAGOH, MAK16, MAN2A1, MAN2A2, MAN2B2, MAP2K2, MAP2K4, MAP3K1, MAP3K11, MAP3K12, MAPKAPK5, MAPRE1, MAST2, MAZ, MBNL1, MBNL2, MCCC1, MCFD2, MCM7, MDC1, MED10, MED13L, MED23,
MED9, MEF2A, MEPCE, METTL16, METTL3, METTL8, METTL9, MEX3A, MIB1, MICAL2, MICAL3, MIDN, MIEF2, MIER1, MITD1, MKI67, MKLN1, MKX, MLLT10, MLXIPL, MMP1, MMP27, MNAT1, MOB1B, MON1B,
MOSMO, MPDZ, MPHOSPH8, MPV17L, MRAS, MREG, MRFAP1, MRPL1, MRPL35, MRPL39, MRPL44, MRPL50, MRPL9, MRPS14, MRPS15, MRPS16, MRPS17, MRRF, MRTFB, MSH6, MTDH, MTERF4, MTHFD2, MTIF3, MTMR10,
MTMR9, MTUS1, MUTYH, MXI1, MYBL2, MYBPC3, MYCL, MYL1, MYLK, MYNN, MYO18A, MYOM2, N4BP2, NAA15, NAA35, NABP2, NACA, NAGK, NANP, NARS1, NAT10, NAV1, NBEA, NBN, NCALD,
NCKAP1, NCOA3, NCSTN, NDEL1, NDFIP1, NDUFA12, NDUFA7, NDUFA9, NEBL, NEDD1, NEK1, NEK7, NEO1, NEURL2, NEXN, NF2, NFAT5, NFIB, NFKB1, NFKB2, NFKBIZ, NFX1, NFXL1, NHLRC1, NIBAN1,
NICN1, NINJ1, NIP7, NKAIN2, NKX2-5, NLRX1, NMI, NMRAL1, NOD1, NOMO1, NPC2, NPEPPS, NPLOC4, NPPB, NQO1, NQO2, NR3C1, NRBP1, NRIP1, NRIP3, NRM, NRP2, NSL1, NSMAF, NSMCE1,
NSMCE3, NSUN4, NUAK1, NUAK2, NUCB1, NUCLEOLIN, NUDT13, NUDT9, NUF2, NUMA1, NUP205, NUP98, NVL, NXF1, NXN, OAT, OBSL1, OCIAD2, ODAD4, ODC1, OGA, OGG1, OLFM2, OLR1, OPN3,
ORMDL1, OSBPL5, OTOS, OTUD7B, OXA1L, OXR1, OXSM, P2RX7, P4HB, PABPC4, PAFAH1B3, PAFAH2, PALMD, PALS1, PAM, PANK2, PANK4, PAQR7, PARD6A, PASK, PATZ1, PAX3, PBX1, PBX3, PCDH7,
PCF11, PCGF1, PCGF3, PCGF6, PCNP, PCOLCE2, PDCD5, PDE4B, PDE5A, PDGFRA, PDK4, PDLIM1, PDS5B, PDSS1, PDZD2, PEF1, PELI3, PELO, PEX14, PEX2, PEX3, PFDN6, PFKP, PFN1, PFN2,
PGM1, PGM2L1, PGS1, PHACTR2, PHACTR4, PHF23, PHF3, PHGDH, PHIP, PHLDA3, PHLDB2, PI4K2B, PI4KB, PICALM, PIF1, PIGC, PIGL, PIGX, PIH1D2, PIK3C2B, PIK3IP1, PIK3R1, PIP4P2, PIP5K1B, PITPNC1,
PKD2L2, PKIA, PKNOX2, PLAAT1, PLCB4, PLEKHA1, PLEKHA2, PLEKHA3, PLEKHA4, PLEKHA6, PLEKHA7, PLEKHB1, PLEKHB2, PLEKHF2, PLEKHG2, PLEKHG3, PLEKHM1, PLIN1, PLIN3, PLPP3, PLSCR2, PLSCR4, PM20D2, PMP22, POFUT4,
POLQ, POLR1H, POLR3GL, PON2, POP4, POPDC2, PPFIA1, PPIF, PPM1K, PPME1, PPOX, PPP1R11, PPP1R13L, PPP1R15B, PPP1R3A, PPP1R3B, PPP1R3D, PPP1R8, PPP6C, PPT1, PRIM2, PRKAB2, PRKAG1, PRKAG2, PRKAR1A,
PRKCE, PRKD3, PRMT3, PRPF18, PRPF19, PRPF6, PRPSAP2, PRRX1, PRSS23, PSCA, PSEN2, PSMB2, PSMC2, PSMC6, PSMD4, PSMD7, PSMF1, PSMG3, PSPC1, PTBP3, PTDSS2, PTGDR2, PTGIR, PTGR1, PTK2,
PTP4A3, PTPN12, PTPN21, PTPN4, PTRH2, PVR, PWWP2B, PXMP2, PXYLP1, PYCARD, PYROXD1, QTMAN, QTRT2, RAB10, RAB11A, RAB14, RAB2A, RAB33B, RAB3IP, RAB4A, RAB8B, RABGAP1L, RABGGTB, RAC2, RACGAP1,
RAD18, RAD51, RAD51C, RAD54L, RAD54L2, RAI1, RALB, RALGAPA1, RANBP1, RANBP10, RANBP3, RANBP6, RAPGEF2, RAPGEF6, RARB, RASAL1, RASAL2, RASGRF1, RASGRP3, RBBP6, RBL1, RBL2, RBM33, RBM39, RBM43,
RBMS1, RBMS2, RBMS3, RBPJ, RC3H1, RCAN2, RCC1L, RCC2, RCN1, RCOR2, RDH10, REEP3, REEP5, REL, RELB, RELL1, REST, REXO4, RFC1, RFC3, RFESD, RGL1, RGMB, RGS10, RGS6,
RHBDD3, RHD, RHOBTB2, RHOT1, RHOU, RILP, RNASEL, RNF144B, RNF149, RNF166, RNF168, RNF170, RNF185, RNF187, RNF2, RNF34, RNF38, ROCK2, RPIA, RPL13A, RPL34, RPP25, RPP38, RPS14, RPS5,
RRAS2, RREB1, RRN3, RRP15, RSAD1, RSL1D1, RTCA, RTEL1, RUFY3, RUNX1T1, RUVBL2, RXRB, S1PR2, SAAL1, SAC3D1, SACK1D, SAMD10, SAMD5, SAP30L, SCAF8, SCAMP4, SCARA3, SCD5, SCFD2, SCMH1,
SCNM1, SCRG1, SCRN2, SCRN3, SCYL3, SDAD1, SDC1, SEC13, SEC14L1, SEC14L2, SEC24C, SEC31A, SEC61A1, SEMA3A, SENP6, SERBP1, SERHL, SERINC3, SESN3, SETD5, SF3B1, SF3B2, SF3B5, SFXN5, SGK3,
SGO1, SGSH, SH3BGR, SH3GL1, SH3GL3, SHB, SHROOM3, SIAH2, SIGMAR1, SIPA1L1, SIRT4, SLAIN2, SLBP, SLC12A4, SLC12A6, SLC22A2, SLC25A19, SLC25A27, SLC25A4, SLC26A6, SLC2A6, SLC33A1, SLC35A1, SLC35B2, SLC43A3,
SLC44A2, SLC45A3, SLC46A3, SLC4A1AP, SLC4A3, SLC4A4, SLC4A7, SLC66A2, SLC68A1, SLC7A1, SLC8A1, SLC9A5, SLC9A8, SMAD3, SMAD5, SMAP1, SMARCD1, SMARCD3, SMC6, SMPD1, SMYD3, SNAPIN, SNCAIP, SNRK, SNRPE,
SNTA1, SNTB2, SNX10, SNX16, SNX18, SNX24, SNX30, SNX33, SOAT1, SOD1, SORBS1, SORBS2, SORD, SOX6, SPA17, SPATS1, SPCS3, SPDYA, SPECC1, SPECC1L, SPG21, SPINK4, SPR, SPRED1, SPRY1,
SQLE, SRA1, SRL, SRPK2, SRRT, SRSF4, SRXN1, SSPN, SSR1, ST3GAL5, ST3GAL6, STARD10, STARD13, STARD5, STARD6, STAT1, STAT2, STAT6, STEAP2, STEAP3, STIM2, STIP1, STK11, STK25, STK39,
STX11, SUB1, SUCLA2, SUMF1, SUPT5H, SVEP1, SYMPK, SYN2, SYNE1, SYNJ2, SYNPO2L, SYPL1, SYTL2, TACC1, TADA3, TAF7, TANC1, TANGO6, TASP1, TATDN1, TBC1D14, TBC1D17, TBC1D24, TBC1D5, TBCCD1,
TBCD, TBK1, TBL3, TBP, TBX3, TCEA1, TCF12, TDP1, TDRD7, TEAD3, TELO2, TERF2, TES, TEX261, TEX264, TFB2M, TFG, TGFB2, TGFBR3, TGIF2, TGM2, THAP1, THAP12, THBS1, THEM4,
THEM5, THTPA, TIAL1, TIGD5, TIMM22, TIMP3, TK2, TLCD5, TLNRD1, TM4SF4, TMBIM6, TMCC2, TMED2, TMED5, TMEM101, TMEM106C, TMEM107, TMEM108, TMEM119, TMEM120A, TMEM135, TMEM138, TMEM143, TMEM151A, TMEM163,
TMEM165, TMEM167A, TMEM168, TMEM176A, TMEM176B, TMEM18, TMEM183A, TMEM208, TMEM25, TMEM38B, TMEM41A, TMEM41B, TMEM43, TMEM59, TMEM60, TMEM63A, TMEM64, TMEM70, TMOD1, TMOD2, TNF, TNFAIP1, TNK2, TNNI1, TNNI3,
TNPO1, TNPO2, TNRC6C, TOM1L2, TOMM70, TOP2B, TOP3A, TOP3B, TOPBP1, TPH1, TPM3, TPP1, TPP2, TPR, TRA2B, TRAF3IP2, TRAFD1, TRAIP, TRAPPC2L, TRIB1, TRIM2, TRIM24, TRIM55, TRIM56, TRIM68,
TRIM7, TRIM8, TRMU, TRPC4AP, TSPAN13, TSPAN4, TTC13, TTC32, TUBA4A, TUBB4B, TUBD1, TUBGCP5, TUSC2, TUT1, TUT4, TUT7, TXLNB, TXNDC12, TXNDC15, TXNL4B, TYMS, TYW1, UAP1, UBA7, UBB,
UBE2D1, UBE2F, UBE2H, UBE2I, UBE2L6, UBE2V2, UBIAD1, UBQLN4, UBTD1, UBXN2A, UCK2, UFC1, UHRF1, ULK2, UNC119, UNC45B, UQCRC2, UQCRH, UROD, UROS, USP13, USP14, USP15, USP2, USP24,
USP28, USP3, USP30, USP32, USP39, USP4, USP42, USP47, UTP6, UTRN, UVRAG, VAMP8, VAPA, VASN, VCL, VGLL4, VKORC1, VPS33B, VPS36, VPS37B, VPS37C, VPS37D, VPS4B, VPS52, VPS72,
VTI1B, WAC, WDR36, WDR73, WEE1, WNT11, WRAP53, WTIP, WWP2, XBP1, XTBD1, YAP1, YARS2, YIF1B, YIPF2, YJU2, YWHAG, YWHAZ, ZBTB25, ZBTB40, ZBTB41, ZBTB45, ZBTB46, ZC3H10, ZC3H13,
ZC3HAV1L, ZCCHC2, ZCWPW1, ZDHHC2, ZDHHC6, ZEB2, ZFAT, ZFP82, ZFP91, ZIC2, ZKSCAN1, ZMYM4, ZNF112, ZNHIT2, ZPBP, ZRANB1, ZRANB3, ZRSR2P1, ZSCAN21, ZWINT

Experiment (factor, PMID, method, cell type, species): GATA4 21415370 CHIPSEQ HL1 MOUSE
